chemical compound accumulation: abnormal (mannan)
Candida albicans SC5314, Candida Genome Database phenotype annotations

Parent terms: is a chemical compound accumulation: abnormal

Genes whose perturbation gives this phenotype (2):
- CHK1 (Chk1p): null, homozygous diploid, classical genetics, altered cell wall mannan content PMID:19563901
- MNT1 (alpha-1,2-mannosyltransferase KTR1): null, homozygous diploid, classical genetics, severely decreased cell wall O-linked oligosaccharide containing second or third mannose PMID:9636208
